third ventricle development
Gallus gallus, Gene Ontology annotations

The process whose specific outcome is the progression of the third ventricle over time, from its formation to the mature structure. The third ventricle is the narrow cleft inferior to the corpus callosum, within the diencephalon, between the paired thalami. Its floor is formed by the hypothalamus, its anterior wall by the lamina terminalis, and its roof by ependyma, and it communicates with the fourth ventricle by the cerebral aqueduct, and with the lateral ventricles by the interventricular foramina.

Identifier: GO:0021678
Parent terms: is a animal gross anatomical part developmental process; part of ventricular system development
Aspect: biological process
Evidence codes: IEA electronic annotation

Genes annotated directly (1):
- KDM2B (lysine demethylase 2B): involved in, IEA
